Organism: Macaca mulatta
Source: Gene Ontology annotations
Aspect: cellular component
Evidence codes: IBA biological aspect of ancestor; IEA electronic annotation

Genes annotated directly (2):
- SUCLA2: part of, IEA
- SUCLG1: part of, IBA

GO term: succinate-CoA ligase complex (ADP-forming)
A heterodimeric enzyme complex, composed of an alpha and beta chain, most usually found in (but not limited to) bacteria. Functions in the TCA cycle, hydrolyzing succinyl-CoA into succinate and CoA, thereby forming ATP.
Identifier: GO:0009361
Synonyms: succinyl-CoA synthetase, ADP-forming
Parent terms: is a succinate-CoA ligase complex
